Organism: Homo sapiens
Source: DSigDB
Evidence: PubChem bioassay activity

Targets (1):
- PAFAH1B3 (platelet activating factor acetylhydrolase 1b catalytic subunit 3)

Compound: AUDA
